Organism: Homo sapiens
Source: KEA3, STRING library
Content: functional partners from STRING

Associated proteins (640):
CEP164, SETD1B, CCNB3, NSUN2, PDE6A, DIRAS1, BUB1B, NPHP4, RFX3, CDK5R2, TRAFD1, PDE10A, CKS1B, VRK1, MAPK4, RHEB, GTF2IRD1, DIRAS3, KLK3, POLR2J, POLR2D, KPNA2, MMS19, FOXN4, ATF7IP,
ERCC2, CCNG2, RHOT1, CSTF2T, INS, KEAP1, PCNA, PPP1CA, FANCD2, CTDP1, TRIM23, CCNA1, CDK2, DUSP11, CEP89, DCTN5, IFT80, PPIH, ARMC2, MED14, AHSA1, PKMYT1, WEE1, PGM1, RERG,
AURKA, BTN1A1, NEK8, ALKBH8, CDX2, UGT2B7, FOXD4L6, NEDD9, EFS, PCF11, PELI2, PRPF40B, FOXD2, MAPK11, KPNA1, CFAP20, AURKB, CCND1, MRAS, RSRC2, NOP58, UBE2A, AGBL5, PIM2, ARL13A,
TCEA1, CCNQ, TSSK2, RALA, RASEF, PDE5A, FOXI2, SLC2A10, KRTAP27-1, FOXA2, PGM5, FOXB1, TTC31, CCNJL, KLHL20, MNAT1, TMEM47, BAG3, MRPL22, GLI2, RNASEH2B, SLA2, RIOK1, KIF3A, RNGTT,
EGF, RPL37, AKT3, NRAS, PHF12, PAFAH2, FOXR1, CRKL, UBE2B, SUGT1, FOXN1, IFT74, CPLANE2, GSK3B, POLR1C, RRAS2, PPP5C, FOXE1, CTNNB1, PDE4D, HIBCH, FOXO6, CCNY, PYCR1, PSMB8,
PDE6B, GNRHR, PDE2A, FOXO3, BIVM-ERCC5, SETX, UXT, RAB11A, MED6, TMEM231, CDK5, TEN1-CDK3, CDK8, UEVLD, HINT2, OPN4, SNTN, MAPK15, ERAS, TBPL1, RAB23, RAP1A, CCNI, RPGRIP1L, FOXD4L3,
CDC42, CDK1, KRAS, PDE4B, AMY1C, MTF2, FOXB2, B9D2, FOXO1, ZNF146, RAB11B, MAPK7, IFT54, NRBP2, IGF2BP1, SMURF1, WWTR1, SETD1A, ARL11, PDE4C, ARL6, FOXG1, RPRD1B, TMEM17, RAD51D,
RIOK2, RAD51B, FHIT, IFT57, PLK1, TTC21B, TBPL2, MAK, POLR3H, PDE4A, BUB1, EEF2, NPHP3, PELI3, POLR2E, MAD1L1, RAB12, WEE2, IFNW1, PDE6D, ULK3, CCNL2, TRIM2, CCNP, FOXD1,
FOXL2, FOXQ1, FBXO9, IFT52, GAS7, FOXN2, MAPKAP1, ITCH, MAGED2, RASD1, CYP4F3, PNCK, FOXF2, NBPF6, PIM1, THNSL1, CDK3, TTC8, PGRMC2, EFCAB10, DPH3, RRAD, RABL2B, TSSK3, IGF1,
FLG2, CILK1, EPAS1, MSL1, THNSL2, RASL10B, TNS2, CDK12, DRD1, CDK6, HECW1, PDIK1L, CDC42EP1, PRKACG, FAM161A, TAF13, BRF1, DOCK1, A1BG-AS1, KATNIP, IFT172, PHF23, PXN, HECW2, SETD5,
SMURF2, AMH, KLC2, GTF2IRD2, CCNG1, ALKBH5, LONRF2, CDC20, PSMB5, DIRAS2, ERCC1, RASL11A, REM1, CCNT1, CCNO, HIF1A, FOXE3, GRB2, GLUD2, CCNE1, TTF1, FARS2, IFT56, FOXL1, YAP1,
MAPK14, EXO1, CYP4X1, POLR3A, LMTK3, FOXC1, TCEA2, CCND3, RNMT, C1S, FOXH1, CDK7, SLC2A6, MED26, CSTF2, UPK2, SUB1, NPS, EPS15L1, TEF, PPP1CC, CTR9, PDE7A, CDC37L1, RERGL,
GEM, WWP2, ARL3, RASL10A, RAB25, IFT46, AMY1A, CDK9, CALCB, POLR3B, NCK1, FOXD4L5, IFT70B, IFT88, VPS13B, POLR2C, CNPPD1, POLR2J3, FOXD4, RPRD1A, DRC4, MAGEC2, PNKP, KLK2, CHURC1,
CCDC18, FOXC2, ATP5F1B, BBS4, CSNK2B, MAPK3, BBS2, TCEANC2, MAPK13, AKT1, TBC1D32, HDAC1, RTEL1, BORCS5, TAF1, ALKBH7, WRN, ERCC6, XPR1, POLR2F, CDK16, KPNA4, PTGER4, CCNF, CAMP,
EPS15, PRPF40A, FOXO4, SUPT5H, POLR2B, RPS6KC1, CDC25A, ZCCHC13, CCNK, KIF17, CDC25B, TSSK4, TBP, BCAR1, MAPK1, FOXR2, ITSN1, CECR2, IFT140, RASL11B, IWS1, MAPK9, NIM1K, FOXJ3, PTPN11,
FOXM1, AMY1B, CDC7, IGF2BP3, FOXK2, GART, PHF20L1, FAHD1, CDK15, FOXP4, SHH, MAPK12, CBL, SPTSSB, SPTSSA, BGLAP, ITSN2, CAMK1D, RASD2, RAP1B, ERC1, ERCC5, MOK, FOXP1, CCNB1,
BBS1, PYCR3, MAPK6, UBXN7, MED7, MRM2, KPNA5, HRAS, DDX11, ACMSD, PDE11A, PELI1, NEK1, KPNA6, FOXS1, ARL13B, POLR2G, RBX1, ECE1, TTC12, KPNA3, FEN1, DUS4L, GTF2H4, PYCR2,
OGT, CCNB2, GTF2H5, CDC27, PDE6C, CDC16, GMDS, FOXD4L4, PANK4, CAMK1, NEDD4, GTF2H2, TMEM80, NOXRED1, PDE9A, BBS7, GEN1, PLEKHA7, CDK13, CDKL1, RAB8A, USP6, NME2, CCNH, IFT20,
EIF4EBP2, PIN4, ASCC1, ERCC6L2, HIF3A, GPN2, FKBP8, RPAP2, RTF1, CDK4, CDK5R1, BUB3, AMY2B, NDE1, POMC, CDK19, FOXJ1, CCNT2, CDK17, PHF13, DPEP3, ADAT1, TP53I11, CDKL2, FOXD4L1,
FAAP24, MGAT4C, RALGDS, MKS1, SLC2A13, PPP2CA, POLR1B, KPNA7, NPEPPS, FZR1, XPA, PSPH, FOXK1, PDE7B, FOXD3, NPAS3, TSSK1B, TMEM67, IFT81, NPAS1, SIM1, B9D1, LIG1, CKS2, SPAG6,
SIM2, RGS13, APTX, SETD2, RAP2B, CDK18, RAP2C, WWP1, KDM6B, CDK10, CYP4Z1, NTPCR, ERCC3, NPTX1, PIN1, XAB2, TSSK6, MAP2K6, ODAD4, SUPT16H, RABL2A, HASPIN, KMT2E, RRAS, RAPGEF1,
PLEKHA5, MED31, LBR, WDR19, DNAAF4, GTF2B, GPR161, AURKC, USP17L2, TMEM216, DIPK2A, TCEA3, TRMT61B, PPP2CB, WDR35, POLR2A, CSNK1G3, PSMC6, IFT22, CCNL1, KDM6A, RBBP4, TCEANC, CXCL17, RAPGEFL1,
FTSJ3, ERCC4, RASL12, SRC, CRK, KRTAP26-1, PRKACA, GTF2H2C, FOXI1, SCEL, SUPT6H, CCNE2, TAF1L, HRNR, CDKL4, RAF1, SSR4, RAP2A, ABL1, FOXI3, RPRD2, AAR2, GTF2E1, CCNC, TAF4B,
RALB, RAD51, GTF2H1, PSMB2, CCNA2, NHP2, SLC2A8, CDC73, UGT2B10, NDUFS3, RNF7, ASAH2B, CDC25C, UBE2U, TCTN1, CDC37, SUPT4H1, PTCD1, PPRC1, HINT3, TBCB, TRMT61A, DPP3, HINT1, PPP1CB,
FOXJ2, RIT1, TTC28, KIF18A, NEK6, FOXN3, AR, RHEBL1, RPS17, GTF2H3, POLR1A, GTF2E2, STIP1, FTSJ1, TAF4, NSMAF, MAGI2, NEK7, DCTN1, RIT2, PPARGC1A, STUB1, REM2, FOXF1, CSRP3,
BRIP1, RGS18, SUSD4, CDK14, BRF2, SPO11, PHF20, NEDD4L, CCNI2, VPREB1, SLC2A12, SSU72, AMY2A, LONRF3, SMC1A

Kinase: CDK20 (cyclin dependent kinase 20)
